Disease: autosomal recessive nonsyndromic hearing loss 101
Species: Homo sapiens
Database: GenCC gene-disease validity submissions
Identifier: MONDO:0014363

Genes (1):
- GRXCR2 (glutaredoxin and cysteine rich domain containing 2): strong (autosomal recessive, Labcorp Genetics (formerly Invitae)) PMID:251322 PMID:251378; strong (autosomal recessive, PanelApp Australia) PMID:24619944 PMID:33528103
